# cellular response to fructose stimulus

Organism: Mus musculus
Source: Gene Ontology annotations
Aspect: biological process
Evidence codes: IDA direct assay; IEA electronic annotation; ISO sequence orthology

Any process that results in a change in state or activity of a cell (in terms of movement, secretion, enzyme production, gene expression, etc.) as a result of a fructose stimulus.

Genes annotated directly (5):
- Pck1 (phosphoenolpyruvate carboxykinase 1, cytosolic): involved in, IEA
- Ppara (peroxisome proliferator activated receptor alpha): involved in, IEA
- Slc26a6 (solute carrier family 26, member 6): involved in, IDA PMID:18496516
- Slc2a5 (solute carrier family 2 (facilitated glucose transporter), member 5): involved in, IDA PMID:18496516; IDA PMID:26071406; ISO; IEA
- Xbp1 (X-box binding protein 1): involved in, IDA PMID:18556558

Identifier: GO:0071332
Parent terms: is a response to fructose; is a cellular response to hexose stimulus
